Organism: Rattus norvegicus
Source: Alliance of Genome Resources disease annotations
Evidence codes: IEA electronic annotation

Associated genes (18):
- Clu (clusterin): marker via orthology, IEA based on CLU (Hsa)
- Gstm1 (glutathione S-transferase mu 1): implicated via orthology, IEA based on GSTM1 (Hsa)
- Gstm2 (glutathione S-transferase mu 2): implicated via orthology, IEA based on GSTM1 (Hsa)
- H2-m10.6l (histocompatibility 2, M region locus 10.6 like): implicated via orthology, IEA based on HLA-B (Hsa)
- Nfkbiz (NFKB inhibitor zeta): implicated via orthology, IEA based on Nfkbiz (Mmu)
- RT1-A1 (RT1 class Ia, locus A1): implicated via orthology, IEA based on HLA-B (Hsa)
- RT1-A2 (RT1 class Ia, locus A2): implicated via orthology, IEA based on HLA-B (Hsa)
- RT1-B (RT1 class II, locus B): implicated via orthology, IEA based on HLA-DQB1 (Hsa)
- RT1-Bb (RT1 class II, locus Bb): implicated via orthology, IEA based on HLA-DQB1 (Hsa)
- RT1-CE1 (RT1 class I, locus1): implicated via orthology, IEA based on HLA-B (Hsa)
- RT1-CE11 (RT1 class I, locus CE11): implicated via orthology, IEA based on HLA-B (Hsa)
- RT1-CE14 (RT1 class I, locus CE14): implicated via orthology, IEA based on HLA-B (Hsa)
- RT1-CE16 (RT1 class I, locus CE16): implicated via orthology, IEA based on HLA-B (Hsa); IEA based on HLA-A (Hsa), HLA-B (Hsa)
- RT1-CE2 (RT1 class I, locus CE2): implicated via orthology, IEA based on HLA-B (Hsa)
- RT1-M10-ps4 (RT1 class I, locus M10, pseudogene 4): implicated via orthology, IEA based on HLA-B (Hsa)
- RT1-M2 (RT1 class Ib, locus M2): implicated via orthology, IEA based on HLA-B (Hsa)
- RT1-S3 (RT1 class Ib, locus S3): implicated via orthology, IEA based on HLA-B (Hsa)
- Tnf (tumor necrosis factor): marker via orthology, IEA based on TNF (Hsa)

Disease: Stevens-Johnson syndrome
A skin disease that is characterized by ulceration of less than 10 percent of the surface area of the body. The disease is often precipitated by the use of medications, such as antibiotics or antiepileptics, or onset of infection.
Identifier: DOID:0050426
Synonyms: drug-induced Stevens-Johnson syndrome; Lyell's Syndrome; Lyell's Syndromes; Lyell Syndrome; Mycoplasma Induced Stevens Johnson Syndrome; Nonstaphylococcal Scalded Skin Syndrome
Parent terms: is a erythema multiforme; is a syndrome; is a Drug Eruptions; is a stomatitis
